Organism: Saccharomyces cerevisiae S288C
Source: Saccharomyces Genome Database phenotype annotations

Genes whose perturbation gives this phenotype (12):
- CDC40 (Cdc40p): null, classical genetics, elevated temperature (36°C) | alpha-factor block release, synchronized cells are delayed in bud emergence PMID:7753021
- SCH9 (serine/threonine protein kinase SCH9): conditional, classical genetics, YPD | synchronized by elutriation, slight delay in bud emergence using elutriated G1 phase cells released into rich media PMID:34713806
- AMD1 (AMP deaminase): null, classical genetics, delay in growth acceleration PMID:20087341
- CDC28 (cyclin-dependent serine/threonine-protein kinase CDC28): conditional, classical genetics, initiation of budding and DNA synthesis are delayed 30-60 minutes in cells synchronized in G1 phase  PMID:11014197
- ISN1 (IMP 5'-nucleotidase): null, classical genetics, delay in growth acceleration PMID:20087341
- BEM2 (GTPase-activating protein BEM2): null, classical genetics, nutrient starvation-induced block release, bud emergence delayed, and 10% produce two or more buds simultaneously PMID:17914457
- CIP1 (Cip1p): overexpression, classical genetics, alpha-factor block release PMID:27005485
- SRL3 (DNA-binding protein SRL3): overexpression, classical genetics PMID:24374311
- TEC1 (Tec1p): null, classical genetics, galactose-containing media, delay in bud formation and bud emergence in filamentous growth inducing conditions PMID:32079658
- MKK1 (mitogen-activated protein kinase kinase MKK1): activation, classical genetics, marked delay in bud emergence PMID:21143561
- STE12 (homeodomain family transcription factor STE12): null, classical genetics, galactose-containing media, delay in bud emergence in filamentous growth inducing conditions PMID:32079658
- YCG1 (condensin subunit YCG1): overexpression, classical genetics, alpha-factor block release PMID:27463097

Phenotype: budding: delayed
The formation of a bud, which develops into a daughter cell during asexual reproduction.
